# double-strand break repair via synthesis-dependent strand annealing

Organism: Schizosaccharomyces pombe
Source: Gene Ontology annotations
Aspect: biological process
Evidence codes: IBA biological aspect of ancestor; IEA electronic annotation; IMP mutant phenotype; ISS sequence or structural similarity

SDSA is a major mechanism of double-strand break repair in mitosis which allows for the error-free repair of a double-strand break without the exchange of adjacent sequences. The broken DNA searches for and base pairs with a homologous region in an intact chromosome. DNA synthesis initiates from the 3' end of the invading DNA strand, using the intact chromosome as the template. Newly synthesized DNA is then displaced from the template and anneal with its complement on the other side of the double-strand break.

Genes annotated directly (6):
- mhf1 (protein mhf1): involved in, IMP PMID:28977643
- fml1 (ATP-dependent 3' to 5' DNA helicase): involved in, IMP PMID:28977643; IBA; IEA
- irc20 (ATP-dependent DNA helicase): involved in, ISS
- mhf2 (FANCM-MHF complex subunit Mhf2): involved in, IMP PMID:28977643
- rad54 (DNA repair protein): involved in, IBA
- fml2 (ATP-dependent 3'-5'-directionality DNA helicase fml2): involved in, IBA

Further genes annotated to more specific terms (8):
swi5 rti1 rad51 sfr1 rad55 dmc1 rad52 rad57

Identifier: GO:0045003
Parent terms: is a double-strand break repair via homologous recombination
Child terms with annotated genes: DNA recombinase assembly (8); meiotic strand displacement involved in double-strand break repair via SDSA (1)
